Organism: Danio rerio
Source: ZFIN single-gene phenotypes, by affected structure or process
Aspect: biological process

Genes whose perturbation gives this phenotype (1):
- pkd2 (polycystic kidney disease 2): (increased occurrence) WT + MO3-pkd2 ZDB-PUB-110609-54

Phenotype: cell proliferation involved in pronephros development
The multiplication or reproduction of cells, resulting in the expansion of the population in the pronephros.
Identifier: GO:0039015
Synonyms: cell proliferation involved in pronephric kidney development
Parent terms: is a cell proliferation involved in kidney development; part of pronephros development
